# GOMF_MIRNA_BINDING

Organism: Mus musculus
Source: MSigDB 2026.2.Mm, GO molecular function

miRNA binding

Members (41):
- Zc3h12a (zinc finger CCCH type containing 12A)
- Gm15290 (predicted gene 15290)
- Mir361 (microRNA 361)
- Mir484 (microRNA 484)
- Kcnq1ot1 (KCNQ1 overlapping transcript 1)
- Lin28a (lin-28 homolog A)
- Pou5f1 (POU domain, class 5, transcription factor 1)
- Tarbp2 (TARBP2, RISC loading complex RNA binding subunit)
- Fmr1 (fragile X messenger ribonucleoprotein 1)
- Rbm4 (RNA binding motif protein 4)
- Hnrnpa2b1 (heterogeneous nuclear ribonucleoprotein A2/B1)
- Zc3h10 (zinc finger CCCH type containing 10)
- Zc3h7a (zinc finger CCCH type containing 7 A)
- Hnrnpa1 (heterogeneous nuclear ribonucleoprotein A1)
- Ago3 (argonaute RISC catalytic subunit 3)
- Fgfr3 (fibroblast growth factor receptor 3)
- Zfp346 (zinc finger protein 346)
- Qki (quaking, KH domain containing RNA binding)
- Spout1 (SPOUT domain containing methyltransferase 1)
- Socs3 (suppressor of cytokine signaling 3)
- Zfp697 (zinc finger protein 697)
- Tut4 (terminal uridylyl transferase 4)
- Ybx1 (Y box protein 1)
- Trim71 (tripartite motif-containing 71)
- Elavl1 (ELAV like RNA binding protein 1)
- Ago4 (argonaute RISC catalytic subunit 4)
- Matr3 (matrin 3)
- Pum1 (pumilio RNA-binding family member 1)
- Pum2 (pumilio RNA-binding family member 2)
- Ddx21 (DExD box helicase 21)
- Rbm10 (RNA binding motif protein 10)
- Sox4 (SRY (sex determining region Y)-box 4)
- Ago1 (argonaute RISC catalytic subunit 1)
- Rc3h1 (RING CCCH (C3H) domains 1)
- Mdrl (mitochondrial dynamic related lncRNA)
- Pnpt1 (polyribonucleotide nucleotidyltransferase 1)
- Sox2 (SRY (sex determining region Y)-box 2)
- Zc3h7b (zinc finger CCCH type containing 7B)
- Dicer1 (dicer 1, ribonuclease type III)
- Tut7 (terminal uridylyl transferase 7)
- Ago2 (argonaute RISC catalytic subunit 2)

Exact source: GO:0035198
